Disease: ocular albinism 1
Species: Xenopus laevis
Database: Alliance of Genome Resources disease annotations
Description: An eye disease that is characterized by reduced pigmentation of the iris and the resulting impairment of visual acuity without significantly affecting the color of skin or hair and has material basis in mutation in the GPR143 gene that encodes segments of the melanosomes that stores melanin.
Identifier: DOID:0050633
Synonyms: Nettleship-Falls type ocular albinism; OA1; ocular albinism; Ocular Albinism Type 1; ocular albinism type I
Parent terms: is a Albinism
Evidence codes: IEA electronic annotation

Associated genes (4):
- gpr143.L (G protein-coupled receptor 143 L homeolog): implicated via orthology, IEA based on GPR143 (Hsa)
- gpr143.S (G protein-coupled receptor 143 S homeolog): implicated via orthology, IEA based on GPR143 (Hsa)
- tyr.L (tyrosinase L homeolog): implicated via orthology, IEA based on TYR (Hsa)
- tyr.S (tyrosinase S homeolog): implicated via orthology, IEA based on TYR (Hsa)
